# PMC5543083-41467 2017 268 MOESM2 ESM.xlsx-Feedback Loops In E2F1 map-Unnamed 1 E2F1

Organism: Homo sapiens
Source: Enrichr library Rummagene transcription factors
Set type: gene sets mined from supplementary tables of open-access papers
Resource: https://rummagene.com/

Genes (70):
AKT1, APC, AR, ASH2L, ATM, ATR, AURKA, AXIN2, BCL2, BIRC2, BMI1, BRCA1, BRD7, BTG3, CASP3, CBX5, CCNA2, CCNB1, CCNB2, CCND1, CCND3, CCNE1, CCNE2, CDC20, CDC25A,
CDC6, CDH1, CDK1, CDK2, CDK4, CDKN1A, CDKN2A, CEBPA, CENPA, CHEK1, CHEK2, CHUK, COMMD3-BMI1, CREBBP, CSNK1A1, CUL1, DDX5, DNMT1, DNMT3A, E2F1, E2F2, E2F3, EGLN1, EGLN3, ELF4,
FOXO3, GLI1, GLI2, GSK3B, HDAC1, HIC1, HIF1A, JUN, LEF1, MAP2K1, MAP2K2, MAPK14, MAPK8, MDM2, PPP2CA, SIRT1, SMAD2, SMAD3, SMAD4, YWHAB

Study: PMC5543083
